# Insulin Sensitivity Measurement

Organism: Homo sapiens
Source: DisGeNET, all sources
Class: Laboratory Procedure

Score 0.1 to 0.3 (14):
- BCL2 (BCL2 apoptosis regulator)
- CPS1 (carbamoyl-phosphate synthase 1)
- GRB10 (growth factor receptor bound protein 10)
- MTNR1B (melatonin receptor 1B)
- PPARG (peroxisome proliferator activated receptor gamma)
- SLC6A12 (solute carrier family 6 member 12)
- FADS2 (fatty acid desaturase 2)
- PHGDH (phosphoglycerate dehydrogenase)
- DMGDH (dimethylglycine dehydrogenase)
- CDKAL1 (CDKAL1 threonylcarbamoyladenosine tRNA methylthiotransferase)
- NPAS3 (neuronal PAS domain protein 3)
- AGBL1 (AGBL carboxypeptidase 1)
- MFSD8 (major facilitator superfamily domain containing 8)
- INSYN1-AS1 (INSYN1 antisense RNA 1)

UMLS: C4049919
